Organism: Bos taurus
Source: Gene Ontology annotations
Aspect: cellular component
Evidence codes: EXP inferred from experiment; IBA biological aspect of ancestor; IEA electronic annotation; ISS sequence or structural similarity

Genes annotated directly (10):
- BASP1 (brain abundant membrane attached signal protein 1): located in, ISS
- CCNL2 (cyclin L2): is active in, IEA | located in, IEA
- IQCH (IQ motif containing H): is active in, IEA
- MEF2C (myocyte enhancer factor 2C): located in, ISS
- PABPN1: located in, EXP PMID:10688363; IEA
- PPP1R8 (protein phosphatase 1 regulatory subunit 8): located in, IEA | is active in, IBA
- PRP4K (pre-mRNA processing factor kinase PRP4K): located in, ISS
- SNURF (SNRPN upstream open reading frame): located in, IEA | is active in, IBA
- SRSF3 (serine and arginine rich splicing factor 3): is active in, ISS; IBA | located in, ISS; IEA
- TUT1 (terminal uridylyl transferase 1, U6 snRNA-specific): located in, IEA; ISS | is active in, IBA

Genes annotated directly: located in, IEA (201):
A0A3Q1LTK1 A0AAA9SK06 A0ABI0NX62 ACIN1 ADAMTS4 AKAP8L ALYREF AP5Z1 API5 AR ARL6IP4 ASCC1 ATOH8 ATPAF2 BARD1 BAZ2A BCLAF1 BMP2K C5H12orf57 CACTIN CBLL1 CCNL1 CD274 CDC40 CHD5
CIRSR CNOT7 CRNKL1 CRY2 CTR9 CWC15 CWC22 CWC25 CYGB DACH1 DDX17 DDX39B DDX46 DDX5 DGKQ DGKZ DYRK1A EAPP EFTUD2 ELL ETAA1 EXO5 FAM76B FANCG FBXL4
FEV FIBP FTO GADD45A GCNT1 GLI2 GLI3 GLIS2 GPATCH2 HABP4 HBP1 HDAC5 HEXIM2 HP1BP3 HSBP1 HSPB6 IL15 INPPL1 ISY1 ITPKC JADE1 KAT6A KAZN KMT2E LIMK1
LITAF LOC508834 LUC7L2 LUC7L3 MAML1 MAML2 MAML3 MBD4 METTL3 MRTFB MSL1 NCAPG2 NDC80 NFKBIZ NOC3L NR0B1 NR1H4 NR2F6 NR3C1 NRDE2 NRIP1 NUGGC NXT1 OGG1 OIP5
PAK2 PALB2 PATL1 PCBP1 PDX1 PHF7 PIAS1 PIAS2 PIAS3 PIP5K1A PLAG1 PNN POMP POU4F2 PPIH PPP1CC PPP1R16B PPP4R3A PPP4R3B PRKACA PRPF18 PRPF3 PRPF31 PRPF40A PRPF40B
PSKH1 PSME4 RAD18 RADX RBBP6 RBM11 RBM15 RBM15B RBM25 RBM27 RFXAP RING1 RNF34 RNPS1 RREB1 RTEL1 RUVBL1 S100PBP SAP130 SARNP SART1 SART3 SCAPER SDE2 SEL1L2
SETD1A SETD1B SF3B1 SF3B2 SFMBT2 SFPQ SMC4 SMC6 SMG7 SNRNP40 SNRPB2 SNW1 SON SPRTN SREK1 SRPK1 SRPK2 SRSF10 SRSF11 SRSF5 STK17A SYF2 TCF12 TCF15 TCP11L2
TENM1 TERT TFIP11 THOC3 THOC6 THOC7 THRAP3 TIMM50 TMEM179B TOPORS TRIM69 UBASH3A UNC45A USH1G USP36 VIRMA VPS72 WBP4 WHR1 WRN WT1 WTAP YLPM1 ZC3H18 ZNF106
ZNF217

Genes annotated directly: is active in, IBA (6):
AFF2 AKAP17A FAM76A PLCB1 RMI2 SRSF7

Genes annotated directly: located in, IEA; ISS (12):
- SCNM1 (sodium channel modifier 1)
- PRPF4 (pre-mRNA splicing tri-snRNP complex factor PRPF4)
- SRSF6 (serine and arginine rich splicing factor 6)
- APEX1 (apurinic/apyrimidinic endodeoxyribonuclease 1)
- NSRP1
- HIF1A (hypoxia inducible factor 1 subunit alpha)
- CPSF6 (cleavage and polyadenylation specific factor 6)
- ABITRAM (actin binding transcription modulator)
- SAP18 (Sin3A associated protein 18)
- DUSP11 (dual specificity phosphatase 11)
- SMNDC1 (survival motor neuron domain containing 1)
- SMU1 (SMU1 DNA replication regulator and spliceosomal factor)

Genes annotated directly: located in, ISS; IEA (38):
PRPF6, RSRC1, CXXC1, ARGLU1, PIN1, U2AF1L4, SPOP, EIF4A3, TCIM, SLU7, DAZAP2, ZC3H14, SF3A1, NXF1, ATF4, SRY, CASC3, PQBP1, RBM8A, CSNK1A1, BANP, PLRG1, MAGOH, PRPF19, CDK13,
SRP54, SUMO1, U2AF1, EIF4E, PSPC1, SNRNP70, CDK12, ASCC3, CBY1, RNF113A, TOE1, DHX36, CDC5L

Genes annotated directly: is active in, IBA | located in, ISS; IEA (4):
ALKBH5 FYTTD1 RBM4 SRSF1

Genes annotated directly: is active in, IBA | located in, IEA (6):
- HSPB3 (heat shock protein family B (small) member 3)
- F1N5A3
- CHTOP (chromatin target of PRMT1)
- SRSF12 (serine and arginine rich splicing factor 12)
- RBM14 (RNA binding motif protein 14)
- SRSF2 (serine and arginine rich splicing factor 2)

GO term: nuclear speck
A discrete extra-nucleolar subnuclear domain, 20-50 in number, in which splicing factors are seen to be localized by immunofluorescence microscopy.
Identifier: GO:0016607
Synonyms: nuclear speckle; nuclear speckles; splicing speckle
Parent terms: is a nuclear ribonucleoprotein granule
